Organism: Homo sapiens
Source: miEAA, NPInter mature

microRNAs (42):
hsa-miR-100-3p hsa-miR-561-3p hsa-miR-548m hsa-miR-371a-3p hsa-miR-548h-5p hsa-miR-186-3p hsa-miR-224-3p hsa-miR-34b-3p hsa-miR-3065-3p hsa-miR-582-3p hsa-miR-888-3p hsa-miR-495-3p hsa-miR-335-3p hsa-miR-3168 hsa-miR-548i hsa-miR-140-3p hsa-miR-548w hsa-miR-548b-3p hsa-miR-218-1-3p hsa-miR-548c-3p hsa-miR-548a-5p hsa-miR-3116 hsa-miR-559 hsa-miR-623 hsa-miR-548l
hsa-miR-142-3p hsa-miR-337-3p hsa-miR-499a-3p hsa-miR-106a-3p hsa-miR-33a-3p hsa-miR-500a-3p hsa-miR-2117 hsa-miR-340-3p hsa-miR-369-3p hsa-miR-4277 hsa-miR-3145-3p hsa-miR-4272 hsa-miR-587 hsa-miR-4327 hsa-miR-548j-5p hsa-miR-548d-3p hsa-miR-132-3p

microRNA set: ZNF770
